# sarcomerogenesis

Organism: Rattus norvegicus
Source: Gene Ontology annotations
Aspect: biological process
Evidence codes: IMP mutant phenotype; ISO sequence orthology

The process in which sarcomeres are added in series within a fiber.

Genes annotated directly (3):
- Mylk3 (myosin light chain kinase 3): involved in, IMP PMID:17885681
- Tcap (titin-cap): involved in, ISO
- Ttn (titin): involved in, ISO

Identifier: GO:0048769
Synonyms: myofibril production
Parent terms: is a actomyosin structure organization; part of myofibril assembly
